regulation of bundle of His cell action potential
Macaca mulatta, Gene Ontology annotations

Any process that modulates the frequency, rate or extent of action potential creation, propagation or termination in a cardiac muscle cell of the bundle of His. This typically occurs via modulation of the activity or expression of voltage-gated ion channels.

Identifier: GO:0098905
Synonyms: regulation of bundle of His cardiac muscle cell action potential
Parent terms: is a regulation of cardiac muscle cell action potential
Regulates: regulates bundle of His cell action potential
Aspect: biological process
Evidence codes: IEA electronic annotation

Genes annotated directly (2):
- RANGRF (RAN guanine nucleotide release factor): involved in, IEA
- GJA5 (gap junction protein alpha 5): involved in, IEA
